Pc
Drosophila melanogaster, FlyEnrichr library GO Biological Process 2018

Set type: genes annotated to a Gene Ontology biological process

Genes (142):
apt, Art1, Art2, Art3, Art4, Art6, Art7, Art8, Art9, Asx, Awh, az2, B52, BigH1, Brca2, brk, BRWD3, bsd, bsh, bsk, CG10274, CG12219, CG12391, CG13204, CG14005,
CG14252, CG14667, CG1603, CG17612, CG17801, CG17803, CG17806, CG3198, CG32152, CG3815, CG6254, CG7239, CG7368, CG7386, CG7483, CG8319, CG8565, CG9899, CG9932, corto, Cph, CrebB, csul, Ctr9, cwo,
dac, dan, danr, Dsp1, dve, EcR, Erk7, eya, Fer1, Fer2, Fer3, FoxL1, gce, gcm, ham, hay, hep, Hinfp, Hipk, hiw, Hmt4-20, Ibf2, Kdm3, Kdm4A, ken,
kmg, kni, Kr-h1, l(3)mbt, lilli, lmd, lola, LS2, meng, mia, mid, mle, Mlf, Mnt, Nap1, nclb, nmo, Nnk, noc, nom, nonA, not, nsr, O-fut1, O-fut2,
osa, ovo, pdm2, Pfdn5, pita, Pka-C1, pnt, Pof, prd, pros, puc, puf, put, Rae1, Rbp1-like, repo, rept, rl, Rsf1, sa, Saf-B, sc, Sec13, Sec5, Sfmbt,
Sgf11, Sidpn, sima, snRNP-U1-70K, sov, SoxN, ss, Ssdp, swm, sxc, twi, tx, Ubx, unpg, Vdup1, zen, ZIPIC
